Synaptic Potentiation by PKMZ in LTP Maintenance - Basal State
Homo sapiens, Enrichr library Elsevier Pathway Collection

Set type: genes taking part in a curated pathway
Resource: http://www.transgene.ru/disease-pathways/

Genes (11):
- ARF6 (ARF GTPase 6)
- EIF4E (eukaryotic translation initiation factor 4E)
- EIF4EBP1 (eukaryotic translation initiation factor 4E binding protein 1)
- EIF4EBP2 (eukaryotic translation initiation factor 4E binding protein 2)
- FMR1 (fragile X messenger ribonucleoprotein 1)
- GRIP1 (glutamate receptor interacting protein 1)
- IQSEC1 (IQ motif and Sec7 domain ArfGEF 1)
- NSF (N-ethylmaleimide sensitive factor, vesicle fusing ATPase)
- PICK1 (protein interacting with PRKCA 1)
- PIN1 (peptidylprolyl cis/trans isomerase, NIMA-interacting 1)
- PRKCZ (protein kinase C zeta)
